Organism: Homo sapiens
Source: Harmonizome dataset DGIdb Drug Targets 2026
Set type: drug
Association: protein-drug associations by data aggregation and curation
Measurement: association by data aggregation

Genes (8):
HTR2B, HTR2C, DRD1, CBX1, USP1, HTR2A, ATXN2, NFE2L2

Set: SB 242084
Link: https://dgidb.org/results?searchType=drug&searchTerms=SB 242084
